# GO0030017 sarcomere

Organism: Rattus norvegicus
Source: miEAA, miRWalk GO mature

microRNAs (1):
- rno-miR-29b-3p
